FEV (FEV transcription factor, ETS family member)
Homo sapiens, ChEA3 tissue library, fibroblast

Content: genes co-expressed with the factor in samples of this tissue

Co-expressed genes (300):
GFI1, ATOH1, POU4F3, CCER2, CYP26B1, ADAM11, CRACR2B, CA7, MDK, CH17-248H7.2, FAM89B, CCL1, CHRM4, CYP1A1, RRAD, AMIGO3, RP11-411B10.5, KCNC1, CBFA2T3, MKNK2, SSBP4, EEF1A2, SOHLH1, CH507-216K13.1, EFNA3,
WNT9A, LTBP3, GPR88, FOXJ1, CKB, PNPLA2, SLC25A22, PPP1R1A, SQSTM1, AVP, GPD1, ATP2B3, MICALL2, HLA-A, CRYBA2, SLURP1, THBD, DVL1, BSNDP1, SBF1, RP11-203M5.6, HTRA3, RALGDS, FGF11, LGI3,
ESPN, CD7, CACNA1G, ABHD8, ENTPD8, USH1G, MID1IP1, ZNF385A, LONRF3, IFI30, NBL1, IGLV1-50, PLEKHH3, CBARP, SOX8, KRTAP5-2, JUND, RTN4RL2, TNFRSF18, HLA-B, RARB, RP11-34H11.6, DUSP8, TNFAIP2, TTBK1,
PKN1, BHLHE22, CBX6, CA11, DUSP26, SHC1, ATP6V0E2, TYMP, FOXO6, CRY2, MAP3K10, GIT1, KIF5C, THRA, COL25A1, ADGRB2, ASCL5, CPE, KBTBD11, SCX, DLX1, CYFIP2, PITPNM1, PARP10, CPLX1,
SLC22A17, KRTAP5-1, GTPBP1, PPP1R9B, ANKRD63, KIDINS220, SNAP25, SLC8A2, CPNE4, LY6H, MC5R, IRF2BP1, NRCAM, CRISPLD1, MYT1L, UBC, BRINP1, TCEAL5, ADGRB1, FOXK1, CLCN4, SCRT1, PCSK1N, PODXL2, DCLK1,
BCL2L1, CHST11, PDXP, GPRIN3, SLC23A2, GRIA2, TMEM158, SNAP91, DLX2, BBC3, NCAM2, SCAMP5, PSD, CTNNB1, MTCL3, RP11-12A20.12, USP2, ALOX15, CLSTN3, TMEM100, DTX3, ZDHHC11B, RRM2B, TRIL, RIMBP2,
GJD3, RRAGD, AJM1, TWF2, PPM1L, MELTF, NRSN1, HIC1, APBB1, CDK5R2, OR7K1P, UNCX, NAT8B, HOXB4, HLF, CSRNP3, ACAP3, FRG2LP, TRIM9, PACSIN1, ATRNL1, PIK3R1, ITPR1, CNTN1, XPR1,
JAG2, NCOA1, AKAP8L, ATP6V0A1, RAP1GAP, HLA-C, ADGRB3, SH2B2, GRM5, CHRD, ESRRA, PITPNM3, NT5C1A, RP11-393M18.5, FAM171A2, SV2B, GPR149, GPR153, NR0B1, NCAM1, CEP85L, ASPNAT, ABCD2, BRSK1, PPP2R2B,
KIF1A, STMN3, KIAA0513, OXT, SRXN1, SUSD4, MATR3, SLC22A3, DUX4L8, HECTD4, PRIMA1, IGF1, DDX24, SLC4A10, HSPA4L, THSD7A, KCNJ4, PIM3, IGKV3D-7, SPOCK2, BRINP2, OLFM3, HERC1, ENHO, CLASP2,
R3HDM2P1, PRSS12, TERF2IP, LRP1B, NGFR, SRPK3, OTOP2, AC012078.2, WNT6, CH17-132F21.4, PPFIA2, SLAIN1, CAMK4, ZFPM1, INSYN1, ACHE, GRK2, STMN4, CALM3, NRXN2, GDF11, RASA4, ARHGEF3, CHST2, DHX30,
FKBP8, IGHV3-22, TMEM259, WNT11, ITM2A, LMTK2, EGF, TMOD2, AEN, DHRS3, ADSS1, MAPRE3, CEP170B, PCDH7, ZBTB7B, NCDN, ADGRL1, DOCK3, FBXL21P, C14orf132, BRINP3, DLG2, ATP8A1, CCNL2P1, TMIE,
RP13-77O11.8, SSX15P, PEG10, RP11-3L10.2, RABEP1, NAP1L2, ART5, RUFY3, OR11M1P, CNTFR, CCN3, NSG2, FAT3, RP11-548K12.3, CDKN1C, HOXD1, LRRC4B, NKX1-1, ZFTRAF1, ROBO1, PPP1R37, SESN3, RMND5A, CHD4, MADD
